PD219093
Homo sapiens, Probes & Drugs

Targets (7):
- KDM4E (lysine demethylase 4E): biochemical pActivity 4.5
- PDE4B (phosphodiesterase 4B): cellular pActivity 5.3
- PDEB1: cellular pActivity 4.89
- MAPT (microtubule associated protein tau): biochemical pActivity 5.08
- MAPK1 (mitogen-activated protein kinase 1): biochemical pActivity 4.6
- GAA (alpha glucosidase): biochemical pActivity 5.0
- SKA: biochemical pActivity 5.3
